G protein mediated signaling pathway via Galphaq family
Mus musculus, Rat Genome Database Pathway Ontology annotations

Based on sequence similarity, the Galpha genes have been grouped into four classes. Exchange of GDP to GTP promoted through binding to receptors dissociates the heterotrimeric Galpha/beta/gamma complex. GTP-bound Galpha can then interact with downstream effectors. Lipid modification of Galpha regulates membrane localization and interactions with specific effectors.

Identifier: PW:0000229
Parent terms: is a heterotrimeric G protein mediated signaling pathway
Evidence codes: IMP mutant phenotype; ISO sequence orthology; ISS sequence or structural similarity; TAS traceable author statement

Genes annotated directly (33):
- Adra1a (adrenergic receptor, alpha 1a): ISS PMID:11454900
- Adra1b (adrenergic receptor, alpha 1b): ISS PMID:11454900
- Adra1d (adrenergic receptor, alpha 1d): ISS PMID:11454900
- Agtr1a (angiotensin II receptor, type 1a): ISO PMID:11906170; ISO PMID:12446719
- Avpr1a (arginine vasopressin receptor 1A): ISO PMID:14624682
- Avpr1b (arginine vasopressin receptor 1B): ISO PMID:14624682; ISO PMID:19047484
- Bdkrb1 (bradykinin receptor, beta 1): ISO PMID:16177542
- Bdkrb2 (bradykinin receptor, beta 2): ISO PMID:16177542
- Casr (calcium-sensing receptor): ISO PMID:12239094; ISO PMID:22192592
- Chrm1 (cholinergic receptor, muscarinic 1, CNS): ISO PMID:23841840
- Chrm3 (cholinergic receptor, muscarinic 3, cardiac): ISO PMID:23841840
- Chrm5 (cholinergic receptor, muscarinic 5): ISO PMID:23841840
- Drd1 (dopamine receptor D1): ISO PMID:25671228
- Drd2 (dopamine receptor D2): ISO PMID:25671228
- Drd5 (dopamine receptor D5): ISO PMID:25671228
- Ghsr (growth hormone secretagogue receptor): TAS PMID:15788704
- Gna11 (guanine nucleotide binding protein, alpha 11): ISO PMID:11395409; ISO PMID:14624682; ISO PMID:23759942
- Gna14 (guanine nucleotide binding protein, alpha 14): ISO PMID:11395409; ISO PMID:23759942
- Gna15 (guanine nucleotide binding protein, alpha 15): ISO PMID:11395409
- Gnaq (guanine nucleotide binding protein, alpha q polypeptide): ISO PMID:11395409; ISO PMID:12890892; ISO PMID:14624682; 1 more
- Hcrtr1 (hypocretin (orexin) receptor 1): ISO PMID:12890892
- Hcrtr2 (hypocretin (orexin) receptor 2): ISO PMID:12890892
- Lpar1 (lysophosphatidic acid receptor 1): IMP PMID:16504475
- Lpar3 (lysophosphatidic acid receptor 3): ISO PMID:16504475
- Oxtr (oxytocin receptor): ISO PMID:14624682
- Plcb1 (phospholipase C, beta 1): ISO PMID:11395409
- Plcb2 (phospholipase C, beta 2): ISO PMID:11395409
- Plcb3 (phospholipase C, beta 3): ISO PMID:11395409
- Plcb4 (phospholipase C, beta 4): ISO PMID:11395409
- Pth1r (parathyroid hormone 1 receptor): ISO PMID:19395963; ISO PMID:21777186; ISO PMID:9054374
- Rgs2 (regulator of G-protein signaling 2): ISO PMID:12239094; ISO PMID:12588881
- Rgs4 (regulator of G-protein signaling 4): ISO PMID:12239094
- Rgs5 (regulator of G-protein signaling 5): ISO PMID:21393447
